# hypoparathyroidism

Organism: Homo sapiens
Source: Rat Genome Database disease ontology annotations
Evidence codes: EXP inferred from experiment; IAGP association of genotype and phenotype; ISS sequence or structural similarity

A parathyroid gland disease characterized by decreased function of parathyroid glands with underproduction of parathyroid hormone (PTH), leading to abnormally low ionized calcium levels in the blood.

Genes annotated directly (15):
- ABCC6 (ATP binding cassette subfamily C member 6): IAGP from ClinVar PMID:10811882; IAGP from ClinVar PMID:15894595
- AIRE (autoimmune regulator): IAGP from ClinVar PMID:25741868
- CASR (calcium sensing receptor): EXP from CTD PMID:11701698; IAGP from ClinVar PMID:10935495; IAGP from ClinVar PMID:11701698
- CHD7 (chromodomain helicase DNA binding protein 7): IAGP from ClinVar PMID:25741868
- CYP27B1 (cytochrome P450 family 27 subfamily B member 1): IAGP from ClinVar PMID:22588163
- DHDDS (dehydrodolichyl diphosphate synthase subunit): IAGP from ClinVar PMID:25741868
- DNMT3A (DNA methyltransferase 3 alpha): IAGP from ClinVar PMID:25741868
- ERCC6 (ERCC excision repair 6, chromatin remodeling factor): IAGP from ClinVar PMID:25741868
- FAM111A (FAM111 trypsin like peptidase A): IAGP from ClinVar
- GATA3 (GATA binding protein 3): IAGP PMID:10935639; IAGP from ClinVar PMID:11389161; IAGP from ClinVar PMID:25741868
- GCM2 (GCM transcription factor 2): ISS from MouseDO
- KMT2D (lysine methyltransferase 2D): IAGP from ClinVar
- SLC34A3 (solute carrier family 34 member 3): IAGP from ClinVar; IAGP from ClinVar PMID:16358214
- TBCE (tubulin folding cofactor E): IAGP PMID:12389028
- TBX1 (T-box transcription factor 1): IAGP PMID:32110744

Further genes annotated to more specific terms (36):
- ABCA3 (ATP binding cassette subfamily A member 3)
- ALDH1A2 (aldehyde dehydrogenase 1 family member A2)
- ARVCF (ARVCF delta catenin family member)
- CHRD (chordin)
- COMT (catechol-O-methyltransferase)
- CRKL (CRK like proto-oncogene, adaptor protein)
- DGCR (DiGeorge syndrome chromosome region)
- DGCR2 (DiGeorge syndrome critical region gene 2)
- DGCR6 (DiGeorge syndrome critical region gene 6)
- DGCR8 (DGCR8 microprocessor complex subunit)
- DICER1 (dicer 1, ribonuclease III)
- DOCK1 (dedicator of cytokinesis 1)
- DVL1 (dishevelled segment polarity protein 1)
- DVL1P1 (dishevelled segment polarity protein 1 pseudogene 1)
- EDNRA (endothelin receptor type A)
- ESS2 (ess-2 spliceosome associated protein)
- FGF8 (fibroblast growth factor 8)
- FOXN1 (forkhead box N1)
- HNF1A (HNF1 homeobox A)
- HOXA3 (homeobox A3)
- KAT6A (lysine acetyltransferase 6A)
- LOC130066983
- LOC130066992
- MAPK1 (mitogen-activated protein kinase 1)
- NDST1 (N-deacetylase and N-sulfotransferase 1)
- PLXND1 (plexin D1)
- PRICKLE1 (prickle planar cell polarity protein 1)
- PTH (parathyroid hormone)
- SIX1 (SIX homeobox 1)
- TERT (telomerase reverse transcriptase)
- TGFBR2 (transforming growth factor beta receptor 2)
- TP53 (tumor protein p53)
- TRAPPC10 (trafficking protein particle complex subunit 10)
- UFD1 (ubiquitin recognition factor in ER associated degradation 1)
- VEGFA (vascular endothelial growth factor A)
- ZNF366 (zinc finger protein 366)

Identifier: DOID:11199
Synonyms: idiopathic hypoparathyroidism
Parent terms: is a parathyroid gland disease
Child terms with annotated genes: hypoparathyroidism-retardation-dysmorphism syndrome (1); hypoparathyroidism-deafness-renal disease syndrome (1); autosomal dominant hypocalcemia 1 (1); familial isolated hypoparathyroidism (3); 22q11 Deletion Syndrome (36)
